mmu-miR-136-3p
Mus musculus, DIANA-TarBase v9

Targets supported by HITS-CLIP (4):
Parp14, Plekhf2, Sem1, Wasl
